Organism: Saccharomyces cerevisiae S288C
Source: Alliance of Genome Resources disease annotations
Evidence codes: IEA electronic annotation

Associated genes (1):
- RAD2 (ssDNA endodeoxyribonuclease RAD2): implicated via orthology, IEA based on ERCC5 (Hsa), Ercc5 (Mmu)

Disease: xeroderma pigmentosum group G
A xeroderma pigmentosum that has material basis in homozygous or compound heterozygous mutation in the ERCC5 gene on chromosome 13q33.
Identifier: DOID:0110849
Synonyms: xeroderma pigmentosum, complementation group G; XP7; XPG; XPGC; XP, group G
Parent terms: is a xeroderma pigmentosum
